# FGR human kinase ARCHS4 coexpression

Organism: Homo sapiens
Source: Enrichr library ARCHS4 Kinases Coexp
Set type: genes whose expression correlates most with the named gene across public RNA-seq samples
Resource: http://amp.pharm.mssm.edu/archs4

Genes (299):
PIK3CD, ZDHHC18, TBC1D10C, LRCH4, CLEC7A, SECTM1, VAV1, STX11, TLR8, MXD1, CX3CR1, C5AR1, DENND1C, RASGRP2, GRK6, STXBP2, RP11-34P13.15, SIRPB2, LLNLF-173C4.2, CYTH1, RGS19, HCLS1, MAP3K3, MYD88, RASGRP4,
TLR2, SIPA1, PSD4, ARAP1, ADAM8, SELPLG, CORO1A, EFHD2, TNFSF13, ADGRE1, PADI4, LRP10, TLR6, ADGRE2, AQP9, THEMIS2, VASP, PRKCD, EVI2B, SIGLEC5, PSTPIP1, NADK, SLC46A2, NCF1, LILRA5,
S100A8, SLC6A6, LCP2, ARHGAP4, IL10RA, CD1D, CASP1, GIMAP8, FRAT2, GRK2, ADGRG3, DOK3, TNFRSF14, NBEAL2, FFAR2, FAM78A, WIPF1, ABTB1, CFP, AKNA, FGL2, LCP1, SIRPB1, NLRP12, ITM2B,
FAM157A, KLF13, ZNF467, CSF2RB, ZBTB7B, DOCK8, PTPN6, GLT1D1, NCF1C, SAMHD1, SIGLEC9, SIGLEC14, SMAP2, ADCY7, ARRB2, PILRA, LILRA1, ITGAM, HK3, SNX20, SLC12A9, ARHGAP45, TNFRSF1B, RP4-669L17.8, TCIRG1,
RASAL3, RELT, GLIPR2, WAS, FLOT2, CSF3R, TREM1, IFITM2, AOAH, CTDSP1, RNF149, FMNL1, HLA-B, COTL1, CEACAM3, LILRB1, ARHGAP30, TGFB1, JAML, ALOX5, LIMD2, CYBC1, FRAT1, OR52K3P, MGAT1,
LRRC25, BTN3A1, MYO1G, FPR2, LILRB2, ITGAL, MPEG1, HRH2, CHST15, LYN, EHBP1L1, FCGR3B, CLEC12B, DPEP2, STAT6, MCL1, MYO9B, RP11-206L10.2, RASSF5, MYO1F, GCA, TLR4, PIK3R5, ICAM3, ADGRE3,
CD300A, PARVG, NLRC4, PTK2B, SYK, NCF1B, GNAI2, YPEL3, CYTH4, TXNIP, APOBEC3A, PPP1R18, CD53, HLA-E, TYROBP, DENND3, SEMA4D, PTPRJ, SASH3, CSK, PLEKHO2, SPI1, NOD2, TBXAS1, BCL6,
PROK2, CLEC12A, SBNO2, FCGR2C, PRMT2IP, IGSF6, MOB3A, CD300LB, CORO7, LSP1, IL6R, HLA-C, RPS6KA1, PLCB2, LAPTM5, RIN3, RGS14, ZYX, RNPEPL1, MSRB1, ATG16L2, ARHGEF1, SSH2, RNF166, PTAFR,
CXCR2, FGD3, CEACAM4, S1PR4, ITGB2, NCF4, TYK2, ARHGAP27, PLBD1, PPM1M, C19orf38, SELL, AP5B1, SHKBP1, STK40, VNN2, LILRB3, MNDA, RARA, TRAPPC14, SH3BP1, CYBA, LGALS9, R3HDM4, GPBAR1,
RNASET2, LILRA6, LFNG, LITAF, NCKAP1L, TLR1, PREX1, FCN1, ARHGAP25, CTSS, ADGRE5, GMIP, HCK, MMP25, CDC42SE1, DOCK2, RASSF2, NLRP1, APOBR, UNC13D, SLC11A1, SLC15A3, SAP25, TFEB, P2RY13,
S100A9, IL17RA, DYSF, RHOG, TAGAP, RAC2, SUN2, LST1, C11orf21, XPO6, OSCAR, MEFV, CYBB, HLA-A, CCR1, DENND4B, TMC6, TYMP, APBB1IP, CCR3, TNFAIP2, IMPDH1, RASSF3, STK10, CXCR1,
FCGR3A, TMEM71, SIGLEC10, FPR1, GPSM3, KDM6B, AC018755.18, ARHGAP9, LILRA2, BST1, RAPGEF1, FGD2, TNFRSF10C, FERMT3, NCF2, RIPOR2, VSIR, ABCA7, ITGAX, CPPED1, CD37, DEF6, CCDC88B, SH3BP2
